Organism: Rattus norvegicus
Source: Alliance of Genome Resources disease annotations
Evidence codes: IEA electronic annotation

Associated genes (2):
- Mmp2 (matrix metallopeptidase 2): marker via orthology, IEA based on MMP2 (Hsa)
- Slc2a1 (solute carrier family 2 member 1): marker via orthology, IEA based on SLC2A1 (Hsa)

Further genes annotated to more specific terms (65):
Ace, Ackr1, Acvrl1, Angpt2, Antxr1, Arrb1, Arrb2, Ccm2, Ccn1, Ccnd1, Cdc42, Cdc42bpa, Cdc42bpb, Cdc42bpg, Col1a1, Cxcr4, Des, Dll4, Eif2ak4, Eng, Epas1, Fgf2, Flt1, Flt4, Fn1,
Glmn, Gnaq, Hey1, Hif1a, Il6, Kdr, Kras, Krit1, Lemd3, Map2, Map3k3, Mir10a, Mir193a, Mir210, Mir214, Mir34a, Mir486, Mmp3, Mmp9, Naga, Nos3, Notch4, Pdcd10, Pik3ca, Pon1,
Pten, Ptgis, Rasa1, Rbp4, Rnf213, Sars1, Slc18a1, Smad9, Stk24, Stk25, Stk26, Tek, Timp4, Vegfa, Vhl

Disease: hemangioma
A cardiovascular organ benign neoplasm that has material basis in endothelial cells that line blood vessels and is characterized by increased number of normal or abnormal vessels filled with blood.
Identifier: DOID:255
Synonyms: angioma; chorangioma; chorangiomas; hemangiomas
Parent terms: is a cell type benign neoplasm; is a cardiovascular organ benign neoplasm; is a Vascular Tissue Neoplasms
Child terms with annotated genes: Cowden syndrome 1 (1); Sturge-Weber syndrome (4); arteriovenous malformation (35); capillary hemangioma (17); skin hemangioma (1); cavernous hemangioma (19); central nervous system hemangioma (19); hemangioblastoma (10)
